Organism: Mus musculus
Source: Gene Ontology annotations
Aspect: biological process
Evidence codes: IEA electronic annotation; ISO sequence orthology

Genes annotated directly (1):
- Nkx2-5 (NK2 homeobox 5): involved in, IEA; ISO

Further genes annotated to more specific terms (2):
- Gata4 (GATA binding protein 4)
- Nsd2 (nuclear receptor binding SET domain protein 2)

GO term: septum secundum development
The progression of the septum secundum over time, from its initial formation to the mature structure.
Identifier: GO:0003285
Parent terms: is a atrial septum development
Child terms with annotated genes: atrial septum secundum morphogenesis (2)
